Organism: Mus musculus
Source: Enrichr library MGI Mammalian Phenotype 2017
Set type: genes associated with a phenotype

Genes (85):
Sav1 Man1a2 Slc23a2 Fendrr Pygo2 Cited2 Mapk6 Zfp148 Sulf2 Ift88 Tmtc3 Rdh10 Ccn2 Zfpm2 Cebpa Foxf1 Cbs Robo1 Fbn1 Ptk2 Myog Tab1 Fras1 Fstl1 Ep300
Mapk8ip3 Nfib Egfr Fgf10 Shh Cyp1a2 Foxm1 Hat1 Hif3a Pkd2 Kdm6b Fbln1 Hikeshi Nubp1 Bclaf1 Cux1 Nr3c1 Dhcr7 Eln Jmjd6 Wwtr1 Lyst Nabp2 Creb1 Gata4
Errfi1 Fen1 Rarb Selenon Tgfb3 Nog Abca3 Epas1 Ret Nkx2-1 Fgf18 Hsd11b1 Vegfa Lmnb1 Cyld Lfng Bmper Ascl1 Crh Hopx Adam17 Fgfr2 Wnt5a Dph1 Pdgfra
Stk11 Stk36 Igf2r Wt1 Mycn Pthlh Stk40 Fam20b Adra2b Mir126a

Gene list: MP:0001176 abnormal lung development
